# ISL2 (ISL LIM homeobox 2)

Organism: Homo sapiens
Source: ChEA3 tissue library, urinary
Content: genes co-expressed with the factor in samples of this tissue

Co-expressed genes (300):
MNX1, SMIM45, MAPK8IP2, FOXB1, ZNF282, URB2, LRFN1, GTPBP3, SP9, EN2, HMX1, RP11-578F21.10, EPHA8, INSM1, NPTX1, E2F1, HASPIN, FZD9, FOXO3B, NLE1, TLX3, XRCC3, MBD3, NOC2L, GEMIN4,
CERS1, POLD1, TWNK, DPF1, NKX2-4, KIF26A, BCOR, EDC3, MIEF1, DHX37, ESPL1, LINC02693, DHX30, CDT1, ENTR1, RPL4P5, RP11-424C20.2, LRP3, PRRC2A, SLC35F1, ZNF536, SUV39H1, FSCN1P1, ACTMAP, GBX2,
MAZ, TAF5L, HRK, NKX2-5, TBL3, PRRT4, NKX3-2, ZNF703, E2F2, ATP1A3, IGF2BP1, RP11-2C24.5, SETD1A, GNG13, ZC3H4, FOXG1, DLX4, ZIC2, ARHGDIA, TCOF1, TUBBP1, YY1, ZNF687, P2RY11, NPAS1,
CTB-33G10.1, DUS3L, TCAF1P1, PELP1, ZNF598, LRRC47, SCAF1, AARS2, JPH3, AC003006.7, ADAM11, PFAS, AEN, MDC1, CHERP, GATA4, ZNF574, JPH1, AMH, KCNC1, UBE2O, FNDC8, DNAAF5, RP11-627K11.1, HCFC1,
KRT18P17, GTF3C4, KDM5C, NPM1P14, RASL10B, MYBBP1A, PBX2P1, SPEN, ZNF142, DHX34, RPS26P28, ENTREP3, FASTK, BSN, GAPDHP2, DAXX, DDX54, SLAIN1, TUBB8P4, EIF4A1P7, EEF1GP5, CBX6, SBF1, RPSAP46, BRSK2,
CTD-2571E19.3, RPSAP4, FKBP4P6, AJM1, CASKIN1, LBX1, DLX2, FEM1AP2, MAP3K10, RP11-90H3.1, NEUROG2, RPL27AP5, ZNF689, KRTAP19-1, CTU1, TLE3, HIC2, RP11-125H8.1, GDF1, RPS2P6, EEF1A1P2, FBXL19, ZBED4, NBPF17P, TMEM201,
RP3-337H4.6, TIGD5, SLC25A1P3, SENP3, GBX1, TICRR, PROB1, FOXI3, PHB1P11, KMT2B, CTD-2375G15.1, AC002069.5, TBPL2, PHB1P3, MCM7, ZFP64, H2AC3P, CNNM1, NKRF, SESN2, CSK, KCTD15, NXT1P1, WNT10B, RPSAP2,
PLK1, REEP2, ADAT3, HMGB2P1, RP11-12D5.5, METTL8P1, ADNP2, PPRC1, UTF1, ELK2AP, NPPC, WRAP73, RBM20, AC003002.4, AC093698.1, RP3-347M6.2, AC037459.4, CAPN15, PRDM13, KIF7, KRI1, ZNF473, FAM90A14, RAB39A, NTN3,
ETF1P1, MANEAL, BCORL1, EEF1A1P8, RP11-254A17.1, TRIM9, DLX1, SMG8, PUSL1, CDX2, DCLRE1B, FCGR2A, DPYSL5, PRELID3BP6, CDCA5, PKD1P6, ACTBP8, RCC2P7, RPS2P48, SOCS7, ZNF646, RRP7A, NF1P5, FKRP, GRK6,
GBP1P1, PKNOX2, RP11-476M19.1, ADIPOR1P2, PRPF8, RIMS4, HMX3, SNAP47, KCNJ11, CCDC166, LHFPL4, RNPS1P1, LHX2, MCM2, AP000354.2, SMOC1, HES4, RP11-710M11.1, MAP1S, HERC2P10, GJC2, INCENP, ATP5MF-PTCD1, KCNB2, TMEM105,
GTSE1, RPL7P54, GSC2, TAF5, EXO1, IRAK1, GATA6, LRWD1, GJD2, RAVER1, PRR18, NALF2, RNF40, PHF13, PRR7, RGS9BP, KHSRP, TP73, NOXO1, RSPH6A, PDCD2L, GATAD2A, UHRF1, CBX2, B3GALT6,
ESRRAP1, GPR27, MED26, SDK2, CDC25A, FAM90A5, TEX22, FOXD1, ASPNAT, POU4F1, TTLL12, HROB, RPS7P1, RP5-1107A17.2, PDXP, CHCHD2P6, YDJC, PKMYT1, POLG, RP11-778D9.4, RP11-206P5.2, CICP9, RBM42, AC009299.5, DIRAS1
